Organism: Rattus norvegicus
Source: TransmiR v3, ChIP-seq

Level 1: binding at a predicted promoter (3):
rno-mir-3099, rno-mir-582, rno-mir-3569

Level 2: binding at a promoter supported by high-throughput data (8):
- rno-mir-28
- rno-mir-22
- rno-mir-207
- rno-mir-297
- rno-mir-212
- rno-mir-6326
- rno-mir-3064
- rno-mir-132

Transcription factor: Crtc2 (CREB regulated transcription coactivator 2)
